Set: neurotransmitter uptake
Species: Homo sapiens
Database: Harmonizome dataset GO Biological Process Annotations 2023
Description: The directed movement of neurotransmitters into neurons or glial cells. This process leads to inactivation and recycling of neurotransmitters. It does not occur during cholinergic synaptic transmission. Instead, acetylcholine is enzymatically degraded in the synaptic cleft. (Gene Ontology, GO_0001504)
Link: http://amigo.geneontology.org/amigo/term/GO_0001504
Set type: biological process
Association: gene-biological process associations from curated gene annotations
Measurement: association by literature curation

Genes (12):
- ATP1A2 (ATPase Na+/K+ transporting subunit alpha 2)
- SLC18A2 (solute carrier family 18 member A2)
- SLC1A3 (solute carrier family 1 member 3)
- SLC1A6 (solute carrier family 1 member 6)
- SLC1A7 (solute carrier family 1 member 7)
- SLC22A2 (solute carrier family 22 member 2)
- SLC22A3 (solute carrier family 22 member 3)
- SLC29A1 (solute carrier family 29 member 1 (Augustine blood group))
- SLC29A2 (solute carrier family 29 member 2)
- SLC29A4 (solute carrier family 29 member 4)
- SLC38A1 (solute carrier family 38 member 1)
- SNAP25 (synaptosome associated protein 25)
